Organism: Xenopus tropicalis
Source: Gene Ontology annotations
Aspect: biological process
Evidence codes: IBA biological aspect of ancestor; IEA electronic annotation

Genes annotated directly (1):
- hspd1 (heat shock protein family D (Hsp60) member 1): acts upstream of or within, IEA

Genes annotated directly: involved in, IBA (21):
cryaa, cryab, dnaja2, dnaja4, dnaja4.2, hsp30d, hsp30e, hsp70, hspa13, hspa1a, hspa1b, hspa1l, hspa2, hspa5, hspa8, hspa9, hspb1, hspb2, hspb6, LOC100489058, LOC100489207

GO term: protein refolding
The process carried out by a cell that restores the biological activity of an unfolded or misfolded protein, using helper proteins such as chaperones.
Identifier: GO:0042026
Parent terms: is a protein folding
